OMIM Gene-Disease Associations
Organism: Homo sapiens
Source: Harmonizome
Disease- or phenotype-causing gene mutations for heritable human diseases or phenotypes curated from biomedical publications

## ciliary dyskinesia, primary, 17
Genes: DNAAF19

## lissencephaly, x-linked
Genes: DCX

## microcephaly with or without chorioretinopathy, lymphedema, or mental retardation
Genes: KIF11

## gaucher disease, type iii
Genes: GBA1

## ovarian cancer, somatic
Genes: AKT1, CTNNB1, PIK3CA

## {lipodystrophy, partial, acquired, susceptibility to}
Genes: LMNB2

## {alzheimer disease 19, late onset, susceptibility to}
Genes: PLD3

## peroxisome biogenesis disorder 1b (nald/ird)
Genes: PEX1

## galactose epimerase deficiency
Galactose epimerase deficiency is a very rare, moderate to severe form of galactosemia (see this term) characterized by moderate to severe signs of impaired galactose metabolism. (Orphanet Rare Disease Ontology, Orphanet_79238)
Genes: GALE

## cone-rod dystrophy 14
Genes: GUCA1A

## ichthyosis, congenital, autosomal recessive 4a
Genes: ABCA12

## hereditary motor and sensory neuropathy vi
Genes: MFN2

## [birth weight qtl 2]
Genes: BWQTL2

## spastic paraplegia 2, x-linked
Genes: PLP1

## {coronary heart disease, susceptibility to, 6}
Genes: MMP3

## mitochondrial dna depletion syndrome 4b (mngie type)
Genes: POLG

## interstitial nephritis, karyomegalic
Genes: FAN1

## hypercarotenemia and vitamin a deficiency, autosomal dominant
Genes: BCO1

## chromosome 1p36 deletion syndrome
Genes: DEL1P36

## alzheimer disease-10
Genes: AD10

## {herpes simplex encephalitis, susceptibility to
Genes: TLR3

## hutchinson-gilford progeria
Genes: LMNA

## ciliary dyskinesia, primary, 28
Genes: SPAG1

## achromatopsia-4
Genes: GNAT2

## fanconi anemia, complementation group j
Genes: BRIP1

## [bone mineral density qtl 2]
Genes: BMND2

## mental retardation, x-linked 41
Genes: GDI1

## coenzyme q10 deficiency, primary, 3
Genes: PDSS2

## diabetes mellitus, transient neonatal, 3
Genes: KCNJ11

## dystonia-12
Rapid-onset dystonia-parkinsonism (RDP) is a very rare movement disorder, characterized by the abrupt onset of parkinsonism and dystonia, often triggered by physical or psychological stress. (Orphanet Rare Disease Ontology, Orphanet_71517)
Genes: ATP1A3

